GO term: humanin receptor complex
Species: Rattus norvegicus
Database: Gene Ontology annotations
Description: A protein complex that acts as a receptor for the neuroprotective peptide humanin (HN). In humans the receptor complex is a trimer composed of CNTFR, IL6ST and IL27RA. HN binding to IL27RA and CNTFR induces oligomerization of the three subunits.
Identifier: GO:7770013
Synonyms: HN receptor complex
Parent terms: is a plasma membrane signaling receptor complex
Aspect: cellular component
Evidence codes: IEA electronic annotation; ISO sequence orthology

Genes annotated directly (3):
- Cntfr (ciliary neurotrophic factor receptor): part of, ISO
- Il27ra (interleukin 27 receptor subunit alpha): part of, IEA; ISO
- Il6st (interleukin 6 cytokine family signal transducer): part of, ISO
